# AMMECR1L

Organism: Homo sapiens
Source: miEAA, NPInter mature

microRNAs (61):
hsa-miR-1182, hsa-miR-1202, hsa-miR-1226-3p, hsa-miR-1253, hsa-miR-1283, hsa-miR-129-2-3p, hsa-miR-1294, hsa-miR-142-3p, hsa-miR-15a-3p, hsa-miR-15b-3p, hsa-miR-15b-5p, hsa-miR-16-1-3p, hsa-miR-182-3p, hsa-miR-183-3p, hsa-miR-188-3p, hsa-miR-195-3p, hsa-miR-196a-3p, hsa-miR-19a-3p, hsa-miR-19b-1-5p, hsa-miR-214-3p, hsa-miR-219a-1-3p, hsa-miR-221-3p, hsa-miR-29a-3p, hsa-miR-29b-2-5p, hsa-miR-29c-3p,
hsa-miR-30a-3p, hsa-miR-30b-3p, hsa-miR-30c-1-3p, hsa-miR-30d-3p, hsa-miR-30e-3p, hsa-miR-3145-3p, hsa-miR-3163, hsa-miR-340-3p, hsa-miR-376a-3p, hsa-miR-380-3p, hsa-miR-382-3p, hsa-miR-410-3p, hsa-miR-421, hsa-miR-424-3p, hsa-miR-4291, hsa-miR-4317, hsa-miR-4327, hsa-miR-4330, hsa-miR-451a, hsa-miR-488-3p, hsa-miR-497-3p, hsa-miR-505-3p, hsa-miR-513b-5p, hsa-miR-513c-5p, hsa-miR-514b-3p,
hsa-miR-548c-3p, hsa-miR-568, hsa-miR-570-3p, hsa-miR-571, hsa-miR-641, hsa-miR-653-5p, hsa-miR-6838-5p, hsa-miR-761, hsa-miR-877-3p, hsa-miR-890, hsa-miR-9-3p
